TCF7L2 (transcription factor 7 like 2)
Homo sapiens, ChEA3 tissue library, all tissues

Content: genes co-expressed with the factor in samples of this tissue

Co-expressed genes (300):
AC097523.3, CARS2, ZNF286A, ONECUT2, NDUFA9P1, ENAH, TFAP2D, NR6A1, OCLN, RP11-805F19.4, LHX9, ZIC2, NCOA2, CTC-512J12.7, AASS, SH2D3A, CLNK, MTCYBP21, GLI2, LSM12, PTBP2, PSMB5, TERF1, ZFHX4, ANP32E,
TCF7L1, ZNF561, ZFP42, TRIM59, PHACTR2, DCAF16, GFY, CTC-359D24.3, MORF4L1, DCX, BCAT1, BAG4, IDH1, ZNF121, MID1, EIF4E, PPP1CB, TMEM41B, TBL1XR1, IGDCC4, ERLEC1P1, HELLS, C18orf54, NHSL1, USP44,
SKIL, HMGB3, CXADR, RP11-79D8.2, LRRC37BP1, L1TD1, CRIPTO, ZIC5, MAPK1IP1L, EIF2S3, NAA15, APELA, SLC16A1, PAFAH1B2, SSB, DNMT3A, MTA3, MIER1, SINHCAF, TRA2A, TSPAN6, FIGN, SEMA6A, SLC25A6P3, NR2F1,
GULP1, TOM1L1, CRIPTO3, AK4, CTSV, KNOP1, TMEM33, SLC39A10, RP11-5A11.1, RAP2C, BTF3L4, DNA2, FZD3, CSNK1A1, ZNF826P, KPNA2, CIBAR1, HNRNPH1, KCNA6, CCNYL1, SLC7A3, VSIG10, CNOT9, ATRX, MIR1915HG,
SUMO1, TLK1, TMTC3, PARD6B, ANKS1A, ADNP, TOR1AIP2, LRRN1, DCUN1D4, ABHD12B, AEBP2, MMS22L, SRRM1, DCUN1D2, BNIP3P17, SRSF6, SETP4, PSAT1, SAR1A, WNT3, CCNC, NASP, FZD7, ADH5, TRMT10A,
ETNK1, PRDX3, ARID2, PHC1, DCP2, SARNP, SRSF3, OSTC, BEX3, PPP2R5E, POLR3G, RP11-240B13.2, QTRT2, CCNG1, SKIDA1, CHP1, H2AZ1, MARVELD3, PSMA3, RP11-139K1.2, TCEAL8, TET1, ANKRD10, CNMD, BEND3,
DCUN1D1, PTPRG, N4BP2, SRGAP2B, RP3-363L9.1, TJP1, SALL4, RASAL2, C6orf62, ANKRD18CP, CA14, FGFR1, QSER1, MFAP2, ZIC3, ARHGAP28, STRN3, XRCC5, CSNK2A1, FLVCR1, NLGN1, THUMPD1, RP11-678L1.1, NLGN4X, SALL2,
AC011406.2, SMARCA1, DCLRE1C, UGP2, SUGT1, SLC30A7, TMEM97, TRIM45, MYH10, TRIM71, BARD1, AUTS2, MCC, CACHD1, FMR1, HHLA1, USP22, SMAD2, CSRP2, TAF1B, TNPO1P1, SUMO2, LRP6, WWC2, SRP9,
RO60, MGST1, ANKRD40, SERINC5, CARMIL1, G2E3, RBBP4, ASH1L, WNK3, CACUL1, DEPDC1B, TMEM98, ST8SIA1, FRAS1, GTF2E1, BET1, NR2F2, ELOVL6, CES5AP1, G3BP1, NANOG, FKBP3, RNFT2, GAN, CTD-2266L18.1,
LDHB, EBF1, FBXO36, CBR4, VRTN, PARPBP, UBE2W, SHISA2, TGIF1, ZNF814, SFRP1, PDS5B, NAALAD2, PIGF, HMGA2, BORA, BNIP3P40, TCEAL9, CBX5, PPAT, MRPL39, EFNA5, THRAP3, RANBP17, MRPL50,
THSD7A, UBE4A, TRMT10C, PRDM14, GBX2, PCDH11X, ZNF738, CYP2S1, DCPH1, KIF20B, MRPL42, PDHB, CTD-2542C24.14, MIS18A, PCNP, STON2, AKAP12, MAD2L1, NPM1, NAE1, STXBP4, ESRP1, FANCL, GJC1, AGO1,
MARCKS, AC005307.3, ARF6, SGO1, ZNF462, SLC2A3, FMC1, OR51Q1, SNRPE, RPL39L, ZNF85, IPO5P1, CWC27, HIP1, PAWR, ADAMTS19, TIA1, ZCCHC10, RP11-701H24.9, NECTIN3, PRPF40A, C13orf42, MRPL22, MIX23P1, TIAL1
